Organism: Homo sapiens
Source: Enrichr library Rare Diseases AutoRIF Gene Lists
Set type: genes associated with a disease
Resource: https://amp.pharm.mssm.edu/geneshot/

Genes (156):
ABR, ACTB, ACTG1, AIDA, APLP1, APLP2, APP, ARFGEF2, ARMC8, ARX, ASPM, B3GALNT2, BACE1, BICD2, CA1, CA2, CA3, CALB2, CDC42, CDK1, CDK5, CHCHD2, COIL, COL18A1, COL4A1,
CRADD, CRK, CRPPA, CTNNB1, DAB1, DAG1, DCLK1, DCLK2, DCX, DISC1, DLX2, DLX5, DMD, DPM3, DYNC1H1, EML1, EMX1, EMX2, ERG, ETV1, FER, FEZ1, FGFR2, FKRP, FKTN,
FLNA, FOS, FRY, GAL, GCG, GFAP, GMPPB, GRB2, GSK3B, HDAC4, HIC1, HNRNPU, HP, INTS13, ITSN1, KATNB1, KIF2A, KIF5A, KIF5C, KIT, L1CAM, LAMA2, LAMC3, LGI1, LMNA,
LMO1, LRP8, MAP1B, MBD5, MCPH1, MECP2, MKI67, MKLN1, MPG, MSN, MTOR, MYC, NDE1, NDEL1, NFASC, NKX2-2, NUDC, OLAH, PAFAH1B1, PAFAH1B2, PAFAH1B3, PAK3, PAX6, POLE, POMC,
POMGNT1, POMT1, POMT2, POR, PRKN, PSEN1, PTER, RAB3GAP1, RAC1, RAN, RANBP9, RARA, RELN, RHO, RHOA, RNF34, RP1, RTTN, RXYLT1, SLC2A1, SMS, SOX1, SOX2, SRC, SRPX2,
STIL, STXBP1, SYK, TAT, TBCB, TBR1, TMTC3, TNF, TP53, TPO, TRARG1, TRH, TRIO, TSC1, TSC2, TUBA1A, TUBA8, TUBB, TUBB2A, TUBB2B, TUBB3, TUBB4A, TUBG1, USP9X, VLDLR,
WDR62, YWHAE, ZEB2, ZIC1, ZIC2, ZIC3

Set: Pachygyria
